Disease: Alkaptonuria
Species: Homo sapiens
Database: Orphanet rare diseases and associated genes
Description: A rare inborn error of metabolism disorder characterized by homogentisic acid accumulation causing dark urine.
Identifier: ORPHA:56
Parent terms: is a Disorder of tyrosine metabolism; is a Metabolic disease with skin involvement; is a Rare disorder with pigmented sclera; is a Other metabolic disease with skin involvement

Associated genes (1):
- HGD (homogentisate 1,2-dioxygenase): disease-causing germline mutation(s) (loss of function), PMID:20301627
